Organism: Homo sapiens
Source: Alliance of Genome Resources disease annotations
Evidence codes: IAGP association of genotype and phenotype; IEA electronic annotation

Associated genes (1):
- NOTCH3 (notch receptor 3): implicated via orthology, IEA based on Notch3 (Mmu), Notch3 (Rno) | implicated, IAGP

Disease: autosomal dominant cerebral arteriopathy with subcortical infarcts and leukoencephalopathy 1
A CADASIL characterized by migraine, strokes, and white matter lesions that has material basis in heterozygous mutation in the NOTCH3 gene on chromosome 19p13.
Identifier: DOID:0111035
Synonyms: autosomal dominant cerebral arteriopathy with subcortical infarcts and leukoencephalopathy type 1; CADASIL 1; CADASIL1; cerebral arteriopathy with subcortical infarcts and leukoencephalopathy 1; hereditary dementia, multi-infarct type
Parent terms: is a autosomal dominant disease; is a CADASIL
